Organism: Homo sapiens
Source: Harmonizome dataset GeneRIF Biological Term Annotations
Set type: biological term
Association: gene-biological term associations from literature-supported statements describing functions of genes
Measurement: association by literature curation

Genes (19):
- ABCB1 (ATP binding cassette subfamily B member 1)
- B2M (beta-2-microglobulin)
- BAG1 (BAG cochaperone 1)
- CAV1 (caveolin 1)
- CBR1 (carbonyl reductase 1)
- CBR3 (carbonyl reductase 3)
- CD24 (CD24 molecule)
- CDO1 (cysteine dioxygenase type 1)
- EDN1 (endothelin 1)
- ERBB2 (erb-b2 receptor tyrosine kinase 2)
- FOXP3 (forkhead box P3)
- HIF1A (hypoxia inducible factor 1 subunit alpha)
- HTR3D (5-hydroxytryptamine receptor 3D)
- MAPT (microtubule associated protein tau)
- NT5E (5'-nucleotidase ecto)
- PRAME (PRAME nuclear receptor transcriptional regulator)
- PSMB7 (proteasome 20S subunit beta 7)
- TOP2A (DNA topoisomerase II alpha)
- WNT6 (Wnt family member 6)

Set: anthracycline
